GO term: complement component C5a receptor activity
Species: Xenopus tropicalis
Database: Gene Ontology annotations
Description: Combining with the C5a product of the complement cascade and transmitting the signal from one side of the membrane to the other to initiate a change in cell activity.
Identifier: GO:0004878
Parent terms: is a opsonin receptor activity; is a complement receptor activity
Aspect: molecular function
Evidence codes: IBA biological aspect of ancestor

Genes annotated directly (2):
- c5ar1 (complement C5a receptor 1): enables, IBA
- c3ar1 (complement C3a receptor 1): enables, IBA
